# GOBP_AROMATIC_AMINO_ACID_CATABOLIC_PROCESS

Organism: Homo sapiens
Source: MSigDB 2026.2.Hs, GO biological process

aromatic amino acid catabolic process

Members (22):
IDO2, FAH, HNMT, GSTZ1, TDO2, HGD, AMDHD1, HAAO, HAL, PAH, IL4I1, HDC, UROC1, KYNU, CARNMT1, KMO, IDO1, HPD, AFMID, TAT, ACMSD, CARNS1

Exact source: GO:0009074
